pheromone binding
Danio rerio, Gene Ontology annotations

Binding to a pheromone, a substance, or characteristic mixture of substances, that is secreted and released by an organism and detected by a second organism of the same or a closely related species, in which it causes a specific reaction, such as a definite behavioral reaction or a developmental process.

Identifier: GO:0005550
Parent terms: is a odorant binding
Aspect: molecular function
Evidence codes: IBA biological aspect of ancestor; IDA direct assay

Genes annotated directly (2):
- ora1 (olfactory receptor class A related 1): enables, IDA PMID:24831010; IBA
- ora2 (olfactory receptor class A related 2): enables, IBA
